# Diabetes insipidus

Organism: Homo sapiens
Source: Human Phenotype Ontology gene annotations

A state of excessive water intake and hypotonic (dilute) polyuria. Diabetes insipidus may be due to failure of vasopressin (AVP) release (central or neurogenic diabetes insipidus) or to a failure of the kidney to respond to AVP (nephrogenic diabetes insipidus).

Genes with this phenotype in their diseases (57):
- HESX1 (HESX homeobox 1): septooptic dysplasia (OMIM:182230); Pituitary stalk interruption syndrome (ORPHA:95496, occasional); Septo-optic dysplasia spectrum (ORPHA:3157, occasional)
- CDON (cell adhesion associated, oncogene regulated): Pituitary stalk interruption syndrome (ORPHA:95496, occasional); Semilobar holoprosencephaly (ORPHA:220386, occasional); Midline interhemispheric variant of holoprosencephaly (ORPHA:93926, occasional); 2 more
- PRTN3 (proteinase 3): Granulomatosis with polyangiitis (ORPHA:900, occasional)
- WDR11 (WD repeat domain 11): Pituitary stalk interruption syndrome (ORPHA:95496, occasional)
- ALMS1 (ALMS1 centrosome and basal body associated protein): Alstrom syndrome (OMIM:203800)
- GLI2 (GLI family zinc finger 2): postaxial polydactyly-anterior pituitary anomalies-facial dysmorphism syndrome (OMIM:615849, 1/3); Semilobar holoprosencephaly (ORPHA:220386, occasional); Midline interhemispheric variant of holoprosencephaly (ORPHA:93926, occasional); 2 more
- SHH (sonic hedgehog signaling molecule): Semilobar holoprosencephaly (ORPHA:220386, occasional); Midline interhemispheric variant of holoprosencephaly (ORPHA:93926, occasional); Lobar holoprosencephaly (ORPHA:93924, frequent); 1 more
- GLA (galactosidase alpha): Fabry disease (ORPHA:324, occasional)
- STAG2 (STAG2 cohesin complex component): Semilobar holoprosencephaly (ORPHA:220386, occasional); Alobar holoprosencephaly (ORPHA:93925, occasional)
- P4HA2 (prolyl 4-hydroxylase subunit alpha 2): Giant cell arteritis (ORPHA:397, occasional)
- ROBO1 (roundabout guidance receptor 1): Pituitary stalk interruption syndrome (ORPHA:95496, occasional)
- LHX4 (LIM homeobox 4): Pituitary stalk interruption syndrome (ORPHA:95496, occasional)
- RNU4-2 (RNA, U4 small nuclear 2): neurodevelopmental disorder with hypotonia, brain anomalies, distinctive facies, and absent language (OMIM:620851, 12/53)
- PTPN22 (protein tyrosine phosphatase non-receptor type 22): Giant cell arteritis (ORPHA:397, occasional); Granulomatosis with polyangiitis (ORPHA:900, occasional)
- SOX2 (SRY-box transcription factor 2): Septo-optic dysplasia spectrum (ORPHA:3157, occasional)
- PLCH1 (phospholipase C eta 1): Alobar holoprosencephaly (ORPHA:93925, occasional)
- STRADA (STE20 related adaptor alpha): Polyhydramnios-megalencephaly-symptomatic epilepsy syndrome (ORPHA:500533, occasional); polyhydramnios, megalencephaly, and symptomatic epilepsy (OMIM:611087, 2/16)
- AVPR2 (arginine vasopressin receptor 2): diabetes insipidus, nephrogenic, X-linked (OMIM:304800, 3/3)
- FGF8 (fibroblast growth factor 8): Semilobar holoprosencephaly (ORPHA:220386, occasional); Midline interhemispheric variant of holoprosencephaly (ORPHA:93926, occasional); Lobar holoprosencephaly (ORPHA:93924, frequent); 1 more
- DISP1 (dispatched RND transporter family member 1): Semilobar holoprosencephaly (ORPHA:220386, occasional); Midline interhemispheric variant of holoprosencephaly (ORPHA:93926, occasional); Lobar holoprosencephaly (ORPHA:93924, frequent); 1 more
- ZIC2 (Zic family zinc finger 2): Semilobar holoprosencephaly (ORPHA:220386, occasional); Midline interhemispheric variant of holoprosencephaly (ORPHA:93926, occasional); Lobar holoprosencephaly (ORPHA:93924, frequent); 1 more
- IFT56 (intraflagellar transport 56): biliary, renal, neurologic, and skeletal syndrome (OMIM:619534, 1/1)
- AVP (arginine vasopressin): Hereditary arginine vasopressin deficiency (ORPHA:30925, very frequent)
- GPR161 (G protein-coupled receptor 161): Pituitary stalk interruption syndrome (ORPHA:95496, occasional)
- MAP2K1 (mitogen-activated protein kinase kinase 1): Langerhans cell histiocytosis (ORPHA:389, occasional)
- NRAS (NRAS proto-oncogene, GTPase): Langerhans cell histiocytosis (ORPHA:389, occasional)
- HLA-B (major histocompatibility complex, class I, B): Giant cell arteritis (ORPHA:397, occasional)
- HLA-DPA1 (major histocompatibility complex, class II, DP alpha 1): Granulomatosis with polyangiitis (ORPHA:900, occasional)
- PROKR2 (prokineticin receptor 2): Pituitary stalk interruption syndrome (ORPHA:95496, occasional); Septo-optic dysplasia spectrum (ORPHA:3157, occasional)
- BTNL2 (butyrophilin like 2): Sarcoidosis (ORPHA:797, occasional)
- OCRL (OCRL inositol polyphosphate-5-phosphatase): Oculocerebrorenal syndrome of Lowe (ORPHA:534, occasional)
- MAU2 (MAU2 sister chromatid cohesion factor): Cornelia de Lange syndrome 7 (OMIM:621570, 1/1)
- PRPS1 (phosphoribosyl pyrophosphate synthetase 1): X-linked intellectual disability-limb spasticity-retinal dystrophy-arginine vasopressin deficiency (ORPHA:423479, frequent)
- NODAL (nodal growth differentiation factor): Semilobar holoprosencephaly (ORPHA:220386, occasional); Midline interhemispheric variant of holoprosencephaly (ORPHA:93926, occasional); Lobar holoprosencephaly (ORPHA:93924, frequent); 1 more
- CTLA4 (cytotoxic T-lymphocyte associated protein 4): Granulomatosis with polyangiitis (ORPHA:900, occasional)
- GAS1 (growth arrest specific 1): Semilobar holoprosencephaly (ORPHA:220386, occasional); Midline interhemispheric variant of holoprosencephaly (ORPHA:93926, occasional); Lobar holoprosencephaly (ORPHA:93924, frequent); 1 more
- OTX2 (orthodenticle homeobox 2): Septo-optic dysplasia spectrum (ORPHA:3157, occasional)
- FILIP1 (filamin A interacting protein 1): neuromuscular disorder, congenital, with dysmorphic facies (OMIM:620775, 1/5)
- TGIF1 (TGFB induced factor homeobox 1): Semilobar holoprosencephaly (ORPHA:220386, occasional); holoprosencephaly 4 (OMIM:142946, 2/2); Midline interhemispheric variant of holoprosencephaly (ORPHA:93926, occasional); 2 more
- SMC1A (structural maintenance of chromosomes 1A): Semilobar holoprosencephaly (ORPHA:220386, occasional)
- ALX3 (ALX homeobox 3): Frontorhiny (ORPHA:391474, occasional)
- STIL (STIL centriolar assembly protein): Semilobar holoprosencephaly (ORPHA:220386, occasional); Midline interhemispheric variant of holoprosencephaly (ORPHA:93926, occasional); Lobar holoprosencephaly (ORPHA:93924, frequent); 1 more
- FGFR1 (fibroblast growth factor receptor 1): Semilobar holoprosencephaly (ORPHA:220386, occasional); Hartsfield-Bixler-Demyer syndrome (OMIM:615465); Lobar holoprosencephaly (ORPHA:93924, frequent); 1 more
- AKT1 (AKT serine/threonine kinase 1): Proteus syndrome (ORPHA:744, occasional)
- DLL1 (delta like canonical Notch ligand 1): Semilobar holoprosencephaly (ORPHA:220386, occasional); Midline interhemispheric variant of holoprosencephaly (ORPHA:93926, occasional); Lobar holoprosencephaly (ORPHA:93924, frequent); 1 more
- SIX3 (SIX homeobox 3): Semilobar holoprosencephaly (ORPHA:220386, occasional); holoprosencephaly 2 (OMIM:157170); Midline interhemispheric variant of holoprosencephaly (ORPHA:93926, occasional); 2 more
- SOX3 (SRY-box transcription factor 3): Septo-optic dysplasia spectrum (ORPHA:3157, occasional)
- TREX1 (three prime repair exonuclease 1): Aicardi-Goutieres syndrome 1 (OMIM:225750, 3/79)
- HLA-DPB1 (major histocompatibility complex, class II, DP beta 1): Granulomatosis with polyangiitis (ORPHA:900, occasional)
- ARNT2 (aryl hydrocarbon receptor nuclear translocator 2): Webb-Dattani syndrome (OMIM:615926, 6/6); Septo-optic dysplasia spectrum (ORPHA:3157, occasional)
- CRIPTO (cripto, EGF-CFC family member): Semilobar holoprosencephaly (ORPHA:220386, occasional); Midline interhemispheric variant of holoprosencephaly (ORPHA:93926, occasional); Lobar holoprosencephaly (ORPHA:93924, frequent); 1 more
- WFS1 (wolframin ER transmembrane glycoprotein): Wolfram syndrome (ORPHA:3463, very frequent); Wolfram syndrome 1 (OMIM:222300, 8/20)
- PTCH1 (patched 1): Semilobar holoprosencephaly (ORPHA:220386, occasional); Midline interhemispheric variant of holoprosencephaly (ORPHA:93926, occasional); Lobar holoprosencephaly (ORPHA:93924, frequent); 1 more
- CISD2 (CDGSH iron sulfur domain 2): Wolfram syndrome (ORPHA:3463, very frequent)
- HLA-DRB1 (major histocompatibility complex, class II, DR beta 1): Giant cell arteritis (ORPHA:397, occasional); Sarcoidosis (ORPHA:797, occasional)
- FOXH1 (forkhead box H1): Semilobar holoprosencephaly (ORPHA:220386, occasional); Midline interhemispheric variant of holoprosencephaly (ORPHA:93926, occasional); Lobar holoprosencephaly (ORPHA:93924, frequent); 1 more
- CRLS1 (cardiolipin synthase 1): combined oxidative phosphorylation deficiency 57 (OMIM:620167, 1/4)

Genes in whose patients this phenotype was looked for and not seen (1):
- CISD2 : Wolfram syndrome 2 (OMIM:604928, 0/16)

Further genes annotated to more specific terms (10):
ARL6, BBS1, BRAF, CTNNB1, CCDC28B, VPS33B, AQP2, VIPAS39, TP63, POU3F4

Identifier: HP:0000873
Parent terms: is a Abnormality of the endocrine system
Child terms with annotated genes: Central diabetes insipidus (22); Nephrogenic diabetes insipidus (8)
